Organism: Homo sapiens
Source: Probes & Drugs

Targets (8):
- HSP90AA1 (heat shock protein 90 alpha family class A member 1): biochemical pActivity 5.45
- PF3D7_1443900: biochemical pActivity 5.39
- HSF1 (heat shock transcription factor 1): cellular pActivity 6.04
- SKA: biochemical pActivity 5.85
- TRPM3 (transient receptor potential cation channel subfamily M member 3): biochemical pActivity 4.98
- RORC (RAR related orphan receptor C): biochemical pActivity 6.08
- FBXO3 (F-box protein 3): biochemical pActivity 4.6
- POLB (DNA polymerase beta): biochemical pActivity 6.15

Compound: PD231344
